Phenotype: optic nerve morphogenesis
Species: Danio rerio
Database: ZFIN single-gene phenotypes, by affected structure or process
Description: The process in which the anatomical structure of the optic nerve is generated and organized. The sensory optic nerve originates from the bipolar cells of the retina and conducts visual information to the brainstem. The optic nerve exits the back of the eye in the orbit, enters the optic canal, and enters the central nervous system at the optic chiasm (crossing) where the nerve fibers become the optic tract just prior to entering the hindbrain.
Identifier: GO:0021631
Parent terms: is a cranial nerve morphogenesis; part of optic nerve development
Child terms with annotated genes: optic nerve formation (2)
Aspect: biological process

Genes whose perturbation gives this phenotype (1):
- islr2 (immunoglobulin superfamily containing leucine rich repeat 2): (decreased process quality) islr2<sa82/sa82> ZDB-PUB-151024-9

Further genes annotated to more specific terms (1):
- gli2a (GLI family zinc finger 2a)
